outward rectifying current variant
Caenorhabditis elegans, WormBase phenotype annotations

The driving force of the outward flow of ions does not exceed the inward flow for the opposite driving force or is otherwise altered when compared to that measured for control animals.

Identifier: WBPhenotype:0002196
Parent terms: is a voltage gated channel activity variant

Genes whose perturbation gives this phenotype (1):
- gtl-2 (LSDAT_euk domain-containing protein): (allele) WBPaper00036046
